Organism: Macaca mulatta
Source: Gene Ontology annotations
Aspect: molecular function
Evidence codes: IEA electronic annotation

Genes annotated directly (3):
- PRODH2: enables, IEA
- PRODH: enables, IEA
- LOC114670386: enables, IEA

GO term: proline dehydrogenase activity
Catalysis of the reaction: L-proline + a quinone = (S)-1-pyrroline-5-carboxylate + a quinol + H+.
Identifier: GO:0004657
Synonyms: proline oxidase activity
Parent terms: is a oxidoreductase activity, acting on the CH-NH group of donors, quinone or similar compound as acceptor
